Disease: xanthinuria type I
Species: Rattus norvegicus
Database: Alliance of Genome Resources disease annotations
Description: A xanthinuria characterized by isolated deficiency of xanthine dehydrogenase that has material basis in homozygous or compound heterozygous mutation in the XDH gene on chromosome 2p23.
Identifier: DOID:0070452
Synonyms: HEREDITARY XANTHINURIA TYPE 1; XAN1
Parent terms: is a xanthinuria
Evidence codes: IEA electronic annotation

Associated genes (1):
- Xdh (xanthine dehydrogenase): implicated via orthology, IEA based on XDH (Hsa)
